Organism: Homo sapiens
Source: Probes & Drugs

Targets (8):
- CYP1A2 (cytochrome P450 family 1 subfamily A member 2): biochemical pActivity 8.0
- CYP2B6 (cytochrome P450 family 2 subfamily B member 6): biochemical pActivity 5.27
- CYP2C19 (cytochrome P450 family 2 subfamily C member 19): biochemical pActivity 6.06
- CYP2C9 (cytochrome P450 family 2 subfamily C member 9): biochemical pActivity 6.82
- CYP2D6 (cytochrome P450 family 2 subfamily D member 6 (gene/pseudogene)): biochemical pActivity 4.64
- CYP3A4 (cytochrome P450 family 3 subfamily A member 4): biochemical pActivity 6.66
- HSD17B1 (hydroxysteroid 17-beta dehydrogenase 1): biochemical pActivity 7.58; cellular pActivity 6.78
- HSD17B2 (hydroxysteroid 17-beta dehydrogenase 2): biochemical pActivity 5.94

Compound: CHEMBL1650645
